Organism: Homo sapiens
Source: Probes & Drugs

Targets (17):
- ALDH1A1 (aldehyde dehydrogenase 1 family member A1): biochemical pActivity 4.7
- FBXO3 (F-box protein 3): biochemical pActivity 4.8
- GAA (alpha glucosidase): biochemical pActivity 4.95
- GLA (galactosidase alpha): biochemical pActivity 4.55
- HPGD (15-hydroxyprostaglandin dehydrogenase): biochemical pActivity 4.85
- KDM4E (lysine demethylase 4E): biochemical pActivity 4.6
- KMT2A (lysine methyltransferase 2A): biochemical pActivity 4.55
- LMNA (lamin A/C): biochemical pActivity 4.55
- MAPT (microtubule associated protein tau): biochemical pActivity 4.57
- MEN1 (menin 1): biochemical pActivity 4.55
- NPC1 (NPC intracellular cholesterol transporter 1): biochemical pActivity 5.25
- NPSR1 (neuropeptide S receptor 1): biochemical pActivity 5.4
- RAB9A (RAB9A, member RAS oncogene family): biochemical pActivity 5.5
- RORC (RAR related orphan receptor C): biochemical pActivity 4.58
- SMN1 (survival of motor neuron 1, telomeric): biochemical pActivity 5.05
- TGR: biochemical pActivity 4.3
- THRB (thyroid hormone receptor beta): biochemical pActivity 4.15

Compound: PD229232
